Disease: hereditary nonpolyposis colorectal cancer type 5
Species: Danio rerio
Database: Alliance of Genome Resources disease annotations
Description: A Lynch syndrome that has material basis in heterozygous mutation in the MSH6 gene on chromosome 2p16.
Identifier: DOID:0070272
Synonyms: hereditary nonpolyposis colon cancer type 5; HNPCC5; Lynch syndrome 5
Parent terms: is a Lynch syndrome
Evidence codes: IEA electronic annotation

Associated genes (1):
- msh6 (mutS homolog 6 (E. coli)): implicated via orthology, IEA based on MSH6 (Hsa), Msh6 (Rno)
